microRNA set: positive regulation of translational termination (GO:0045905)
Species: Homo sapiens
Database: miEAA, GO Annotations indirect mature

microRNAs (12):
hsa-miR-1972, hsa-miR-6780a-3p, hsa-miR-661, hsa-miR-4650-5p, hsa-miR-6852-5p, hsa-miR-4696, hsa-miR-5196-3p, hsa-miR-148b-3p, hsa-miR-2276-3p, hsa-miR-98-5p, hsa-miR-4772-3p, hsa-miR-486-3p
